Organism: Mus musculus
Source: MSigDB 2026.2.Mm, GO biological process

Members (232):
Adamts18, Adgrf5, Adora2a, Alox12, Anxa1, Apoe, Arg1, Arg2, Ascl2, Atm, Axl, Bank1, Bcl6, Bmp4, Bpi, Btk, Btla, Btn2a2, C1qtnf1, Casp3, Cbfb, Cbl, Cblb, Cd200, Cd200l1,
Cd200l2, Cd24a, Cd274, Cd276, Cd300a, Cd300lf, Cd37, Cd44, Cd69, Cd74, Cd80, Cd84, Cd86, Cd9, Cdkn2a, Ceacam1, Cebpb, Clec12a, Clec4g, Clnk, Cnr1, Cnr2, Crtam, Csk, Cst7,
Ctla4, Ctsg, Cx3cl1, Cygb, Dapl1, Dlg1, Dlg5, Dtx1, Dusp22, Dusp3, Emilin1, Enpp3, Erbb2, Fam76b, Fas, Fbxo38, Fbxo7, Fcgr2b, Fer, Fgl1, Fgl2, Fgr, Flt3, Fn1, Foxj1,
Foxp3, Fyn, Gal, Gclc, Gimap3, Gimap5, Gli3, Glmn, Gnrh1, Gp5, Gper1, Gpnmb, Grn, H2-Aa, Havcr2, Hfe, Hlx, Hmgb1, Hmgb3, Hspb1, Id2, Ido1, Ifnb1, Ihh, Il10,
Il2, Il20rb, Il2ra, Il4, Il4i1, Il4ra, Ildr2, Inpp5d, Irf1, Itch, Jak3, Klhl22, Lag3, Laptm5, Lax1, Ldlr, Lgals1, Lgals3, Lgals9, Lilrb4a, Loxl3, Lrfn5, Lrrc32, Lst1, Lyn,
Mad1l1, Mapk3, Marchf7, Mdk, Mertk, Milr1, Ndfip1, Nfkbid, Nr1d1, Nr1h3, Nrarp, Pag1, Parp3, Pawr, Pdcd1, Pdcd1lg2, Pde5a, Pdgfa, Pdgfb, Pdgfra, Peli1, Pf4, Pglyrp1, Pglyrp2, Pglyrp3,
Pglyrp4, Pibf1, Pkn1, Pla2g2d, Pla2g2f, Pla2g5, Prdm1, Prdx2, Prkaa1, Prkar1a, Prkcd, Prkg1, Prnp, Ptpn11, Ptpn2, Ptpn22, Ptpn6, Rabgef1, Rag2, Rc3h1, Rc3h2, Rhbdd3, Ripor2, Runx1, Runx3,
Samsn1, Scgb1a1, Scrib, Sdc4, Serpine2, Sfrp1, Sftpd, Sh2b3, Shh, Siglech, Skint2, Slc4a2, Slfn1, Smad7, Socs1, Socs5, Socs6, Sox11, Spn, Src, Stat5a, Syt11, Tafa3, Tarm1, Tbc1d10c,
Tbx21, Tff2, Tgfb1, Tigit, Tmem131l, Tmx1, Tnfaip3, Tnfaip8l2, Tnfrsf13b, Tnfrsf14, Tnfrsf21, Tnfsf18, Tnfsf4, Trem2, Tspan32, Twsg1, Tyro3, Tyrobp, Ubash3b, Ufl1, Usp5, Vsig4, Vsir, Vtcn1, Xcl1,
Ywhag, Zbtb7b, Zc3h12a, Zc3h12d, Zc3h8, Zfp35, Zfp608

Gene set: GOBP_NEGATIVE_REGULATION_OF_CELL_ACTIVATION
negative regulation of cell activation
Exact source: GO:0050866
